GO term: hyaluronan biosynthetic process
Species: Homo sapiens
Database: Gene Ontology annotations
Description: The chemical reactions and pathways resulting in the formation of hyaluronan, the naturally occurring anionic form of hyaluronic acid. Hyaluronan is a type of non-sulfated glycosaminoglycan composed of the repeating disaccharide unit beta(1,4)-D-glucuronic acid-beta(1,3)-N-acetyl-D-glucosamine.
Identifier: GO:0030213
Synonyms: hyaluronan anabolism; hyaluronan biosynthesis; hyaluronan formation; hyaluronan synthesis
Parent terms: is a glycosaminoglycan biosynthetic process; is a hyaluronan metabolic process
Aspect: biological process
Evidence codes: IBA biological aspect of ancestor; IDA direct assay; IEA electronic annotation; IMP mutant phenotype; ISS sequence or structural similarity

Genes annotated directly (5):
- HAS2 (hyaluronan synthase 2): involved in, IDA PMID:17324121; IMP PMID:20507985; IMP PMID:22016393; IDA PMID:25795779; 4 more
- IL1B (interleukin 1 beta): involved in, IDA PMID:15100360
- HAS1 (hyaluronan synthase 1): involved in, IDA PMID:25795779; IBA; IEA
- HAS3 (hyaluronan synthase 3): involved in, IDA (occurs in epithelial cell of proximal tubule) PMID:16900089; IDA PMID:25795779; IBA; IEA
- ABCC5 (ATP binding cassette subfamily C member 5): acts upstream of or within positive effect, IMP PMID:15345330 | involved in, IEA

Complexes and other annotated entities (6):
- HAS1 hyaluronan biosynthesis complex: involved in, IDA PMID:25795779
- HAS3 hyaluronan biosynthesis complex: involved in, IDA PMID:25795779
- HAS1-HAS2 hyaluronan biosynthesis complex: involved in, IDA PMID:25795779
- HAS2 hyaluronan biosynthesis complex: involved in, IDA PMID:25795779
- HAS1-HAS3 hyaluronan biosynthesis complex: involved in, IDA PMID:25795779
- HAS2-HAS3 hyaluronan biosynthesis complex: involved in, IDA PMID:25795779
